Ganglioside GT1c (d18:0/20:0)
Homo sapiens, Harmonizome dataset HMDB Metabolites of Enzymes

Link: http://www.hmdb.ca/metabolites/HMDB11998
Set type: metabolite
Association: protein-metabolite associations by manual literature curation
Measurement: association by literature curation

Genes (39):
B3GALT5, B3GNT5, CD1A, CD1B, CD1C, CD1D, CD1E, CPTP, GBA2, GBGT1, GLTP, GLTPD2, GM2A, GPAA1, LBP, NPC2, PIGA, PIGB, PIGC, PIGF, PIGG, PIGH, PIGK, PIGL, PIGM,
PIGN, PIGO, PIGP, PIGQ, PIGS, PIGT, PIGU, PIGV, PIGW, PIGX, PIGY, PIGZ, PLEKHA8, PLEKHA8P1
